Organism: Homo sapiens
Source: Harmonizome dataset GO Biological Process Annotations 2015
Set type: biological process

Genes (95):
- AARS1 (alanyl-tRNA synthetase 1)
- ADAT1 (adenosine deaminase tRNA specific 1)
- ADAT2 (adenosine deaminase tRNA specific 2)
- ADAT3 (adenosine deaminase tRNA specific 3)
- ALKBH8 (alkB homolog 8, tRNA methyltransferase)
- CDK5RAP1 (CDK5RAP1 mitochondrial tRNA methylthiotransferase)
- CDKAL1 (CDKAL1 threonylcarbamoyladenosine tRNA methylthiotransferase)
- CLP1 (cleavage factor polyribonucleotide kinase subunit 1)
- CTU1 (cytosolic thiouridylase subunit 1)
- CTU2 (cytosolic thiouridylase subunit 2)
- DDX1 (DEAD-box helicase 1)
- DUS1L (dihydrouridine synthase 1 like)
- DUS2 (dihydrouridine synthase 2)
- DUS3L (dihydrouridine synthase 3 like)
- DUS4L (dihydrouridine synthase 4 like)
- ELAC1 (elaC ribonuclease Z 1)
- ELAC2 (elaC ribonuclease Z 2)
- ELP3 (elongator acetyltransferase complex subunit 3)
- FARS2 (phenylalanyl-tRNA synthetase 2, mitochondrial)
- FBL (fibrillarin rRNA 2'-O-methyltransferase)
- FDXACB1 (ferredoxin-fold anticodon binding domain containing 1)
- FTSJ1 (FtsJ RNA 2'-O-methyltransferase 1)
- GRSF1 (G-rich RNA sequence binding factor 1)
- GTPBP3 (GTP binding protein 3, mitochondrial)
- HSD17B10 (hydroxysteroid 17-beta dehydrogenase 10)
- KARS1 (lysyl-tRNA synthetase 1)
- LAGE3 (L antigen family member 3)
- LCMT2 (leucine carboxyl methyltransferase 2)
- LSM6 (LSM6 homolog, U6 small nuclear RNA and mRNA degradation associated)
- METTL1 (methyltransferase 1, tRNA methylguanosine)
- METTL2A (methyltransferase 2A, tRNA N3-cytidine)
- METTL2B (methyltransferase 2B, tRNA N3-cytidine)
- MOCS3 (molybdenum cofactor synthesis 3)
- MTFMT (mitochondrial methionyl-tRNA formyltransferase)
- MTO1 (mitochondrial tRNA translation optimization 1)
- NSUN2 (NOP2/Sun RNA methyltransferase 2)
- OSGEP (O-sialoglycoprotein endopeptidase)
- OSGEPL1 (O-sialoglycoprotein endopeptidase like 1)
- POP1 (POP1 ribonuclease P/MRP subunit)
- POP4 (POP4 ribonuclease P/MRP subunit)
- POP5 (POP5 ribonuclease P/MRP subunit)
- POP7 (POP7 ribonuclease P/MRP subunit)
- PRORP (protein only RNase P catalytic subunit)
- PTCD1 (pentatricopeptide repeat domain 1)
- PUS1 (pseudouridine synthase 1)
- PUS10 (pseudouridine synthase 10)
- PUS3 (pseudouridine synthase 3)
- PUS7 (pseudouridine synthase 7)
- PUS7L (pseudouridine synthase 7 like)
- PUSL1 (pseudouridine synthase like 1)
- QTRT1 (queuine tRNA-ribosyltransferase catalytic subunit 1)
- QTRT2 (queuine tRNA-ribosyltransferase accessory subunit 2)
- RPP21 (ribonuclease P subunit p21)
- RPP25 (ribonuclease P/MRP subunit p25)
- RPP30 (ribonuclease P/MRP subunit p30)
- RPP38 (ribonuclease P/MRP subunit p38)
- RPP40 (ribonuclease P/MRP subunit p40)
- RTCB (RNA 2',3'-cyclic phosphate and 5'-OH ligase)
- RTRAF (RNA transcription, translation and transport factor)
- SARS1 (seryl-tRNA synthetase 1)
- SSB (small RNA binding exonuclease protection factor La)
- THG1L (tRNA-histidine guanylyltransferase 1 like)
- TP53RK (TP53 regulating kinase)
- TPRKB (TP53RK binding protein)
- TRDMT1 (tRNA aspartic acid methyltransferase 1)
- TRIT1 (tRNA isopentenyltransferase 1)
- TRMT1 (tRNA methyltransferase 1)
- TRMT10A (tRNA methyltransferase 10A)
- TRMT10C (tRNA methyltransferase 10C, mitochondrial RNase P subunit)
- TRMT11 (tRNA methyltransferase 11)
- TRMT13 (tRNA methyltransferase 13)
- TRMT1L (tRNA methyltransferase 1L)
- TRMT2B (tRNA methyltransferase 2B)
- TRMT44 (tRNA methyltransferase 44 homolog)
- TRMT5 (tRNA methyltransferase 5)
- TRMT6 (tRNA methyltransferase 6 non-catalytic subunit)
- TRMT61A (tRNA methyltransferase 61A)
- TRMT61B (tRNA methyltransferase 61B)
- TRMT9B (tRNA methyltransferase 9B (putative))
- TRMU (tRNA mitochondrial 2-thiouridylase)
- TRNT1 (tRNA nucleotidyl transferase 1)
- TRPT1 (tRNA phosphotransferase 1)
- TRUB1 (TruB pseudouridine synthase family member 1)
- TRUB2 (TruB pseudouridine synthase family member 2)
- TSEN15 (tRNA splicing endonuclease subunit 15)
- TSEN2 (tRNA splicing endonuclease subunit 2)
- TSEN54 (tRNA splicing endonuclease subunit 54)
- TSLIG1 (tRNA splicing ligase complex subunit 1)
- TYW1 (tRNA-yW synthesizing protein 1 homolog)
- TYW1B (tRNA-yW synthesizing protein 1 homolog B)
- TYW2 (tRNA wybutosine-synthesizing protein 2)
- TYW3 (tRNA-yW synthesizing protein 3 homolog)
- TYW5 (tRNA-yW synthesizing protein 5)
- URM1 (ubiquitin related modifier 1)
- WDR4 (WDR4 tRNA N7-guanosine methyltransferase non-catalytic subunit)

Gene set: trna processing
The process in which a pre-tRNA molecule is converted to a mature tRNA, ready for addition of an aminoacyl group. (Gene Ontology, GO_0008033)
Link: http://amigo.geneontology.org/amigo/term/GO:0008033
